# IkappaB kinase activity

Organism: Rattus norvegicus
Source: Gene Ontology annotations
Aspect: molecular function
Evidence codes: IBA biological aspect of ancestor; IDA direct assay; IEA electronic annotation; ISO sequence orthology; ISS sequence or structural similarity

Catalysis of the reaction: ATP + IkappaB protein = ADP + IkappaB phosphoprotein.

Genes annotated directly (3):
- Ikbkb (inhibitor of nuclear factor kappa B kinase subunit beta): contributes to, IDA PMID:12592100; IBA | enables, IEA; ISS; ISO
- Chuk (component of inhibitor of nuclear factor kappa B kinase complex): enables, IEA; ISO
- Ikbke (inhibitor of nuclear factor kappa B kinase subunit epsilon): enables, IEA; ISO

Identifier: GO:0008384
Parent terms: is a protein serine/threonine kinase activity
